Organism: Danio rerio
Source: Gene Ontology annotations
Aspect: biological process
Evidence codes: IBA biological aspect of ancestor; IEP expression pattern; IGI genetic interaction; IMP mutant phenotype; ISS sequence or structural similarity

Genes annotated directly (54):
- prickle1b (prickle homolog 1b): acts upstream of or within, IMP PMID:30721665
- acvr2aa (activin A receptor type 2Aa): acts upstream of or within, IMP PMID:15977175
- ttc8 (tetratricopeptide repeat domain 8): acts upstream of or within, IMP PMID:18443298
- lef1 (lymphoid enhancer binding factor 1): acts upstream of or within, IMP PMID:16228014
- foxc1b (forkhead box C1b): acts upstream of or within, IGI with ZFIN:ZDB-MRPHLNO-061111-2, ZFIN:ZDB-MRPHLNO-061111-3 PMID:25250569
- radil (Ras association and DIL domains): acts upstream of or within, IMP PMID:17704304 | involved in, IBA
- foxd3 (forkhead box D3): acts upstream of or within, IMP PMID:16499899
- sema3c (sema domain, immunoglobulin domain (Ig), short basic domain, secreted, (semaphorin) 3C): involved in, IBA
- chd8 (chromodomain helicase DNA binding protein 8): acts upstream of or within, IMP PMID:36375841
- gdnfa (glial cell derived neurotrophic factor a): involved in, ISS
- phactr4b (phosphatase and actin regulator 4b): involved in, ISS; IBA
- colec11 (collectin subfamily member 11): acts upstream of or within, IGI with ZFIN:ZDB-MRPHLNO-110405-1, ZFIN:ZDB-MRPHLNO-110406-2, ZFIN:ZDB-MRPHLNO-110421-1, ZFIN:ZDB-MRPHLNO-110421-2 PMID:21258343; IMP PMID:21258343
- pax6b (paired box 6b): acts upstream of or within, IGI with ZFIN:ZDB-GENO-220927-6 PMID:32555736
- krt8 (keratin 8): acts upstream of or within, IMP PMID:39273043
- cdh2 (cadherin 2, type 1, N-cadherin (neuronal)): acts upstream of or within, IGI with rab11fip2 PMID:20463035; IGI with ZFIN:ZDB-GENO-100728-4, ZFIN:ZDB-MRPHLNO-100622-4 PMID:20463035
- wdr11 (WD repeat domain 11): acts upstream of or within, IMP PMID:29263200
- fn1a (fibronectin 1a): acts upstream of or within, IMP PMID:35732225
- pdgfra (platelet-derived growth factor receptor, alpha polypeptide): acts upstream of or within, IGI with pdgfrb PMID:28394883; IMP PMID:28394883
- krt18a.1 (keratin 18a, tandem duplicate 1): acts upstream of or within, IMP PMID:39273043
- tncb (tenascin Cb): acts upstream of or within, IEP PMID:8568519
- zfhx4 (zinc finger homeobox 4): acts upstream of or within, IMP PMID:39320016
- nrp1a (neuropilin 1a): involved in, IBA
- ocrl (OCRL inositol polyphosphate-5-phosphatase): acts upstream of or within, IMP PMID:22228094
- nrarpa (NOTCH regulated ankyrin repeat protein a): acts upstream of or within, IMP PMID:16228014
- erbb3b (erb-b2 receptor tyrosine kinase 3b): acts upstream of or within, IMP PMID:18599505
- phactr4a (phosphatase and actin regulator 4a): involved in, ISS; IBA
- capzb (capping actin protein of muscle Z-line subunit beta): acts upstream of or within, IMP PMID:26758871
- glrx2 (glutaredoxin 2): acts upstream of or within, IMP PMID:24944912
- pak1 (p21 protein (Cdc42/Rac)-activated kinase 1): acts upstream of or within, IMP PMID:24823378
- ovol1a (ovo-like zinc finger 1a): acts upstream of or within, IGI with ZFIN:ZDB-GENO-100728-4, ZFIN:ZDB-MRPHLNO-100622-4 PMID:20463035; IMP PMID:20463035
- atp6v0a1a (ATPase H+ transporting V0 subunit a1a): acts upstream of or within, IMP PMID:24802872
- hdac4 (histone deacetylase 4): acts upstream of or within, IMP PMID:22676467
- mmp17b (matrix metallopeptidase 17b): acts upstream of or within, IMP PMID:24098510
- pdgfrb (platelet-derived growth factor receptor, beta polypeptide): acts upstream of or within, IGI with pdgfra PMID:28394883
- foxc1a (forkhead box C1a): acts upstream of or within, IGI with ZFIN:ZDB-MRPHLNO-061111-2, ZFIN:ZDB-MRPHLNO-061111-3 PMID:25250569
- masp1 (MBL associated serine protease 1): acts upstream of or within, IGI with ZFIN:ZDB-MRPHLNO-110405-1, ZFIN:ZDB-MRPHLNO-110406-2, ZFIN:ZDB-MRPHLNO-110421-1, ZFIN:ZDB-MRPHLNO-110421-2 PMID:21258343; IMP PMID:21258343; IMP PMID:28258200
- pard3ab (par-3 family cell polarity regulator alpha, b): acts upstream of or within, IMP PMID:24173803
- tbx1 (T-box transcription factor 1): acts upstream of or within, IMP PMID:10985854
- coro1ca (coronin 1Ca): involved in, IMP PMID:25074804; IBA
- sema3e (sema domain, immunoglobulin domain (Ig), short basic domain, secreted, (semaphorin) 3E): acts upstream of or within, IMP PMID:31464029
- rab11fip2 (RAB11 family interacting protein 2 (class I)): acts upstream of or within, IGI with ZFIN:ZDB-GENO-100728-4 PMID:20463035; IMP PMID:20463035
- rcc2 (regulator of chromosome condensation 2): involved in, IMP PMID:25074804
- cep41 (centrosomal protein 41): acts upstream of or within, IMP PMID:30664616
- nusap1 (nucleolar and spindle associated protein 1): acts upstream of or within, IMP PMID:21203972
- rax (retina and anterior neural fold homeobox): acts upstream of or within, IMP PMID:18498099
- lrp5 (low density lipoprotein receptor-related protein 5): acts upstream of or within, IMP PMID:26121341
- pdgfaa (platelet-derived growth factor alpha polypeptide a): acts upstream of or within positive effect, IGI with hif1ab PMID:30031069; IMP PMID:30031069
- chd7 (chromodomain helicase DNA binding protein 7): acts upstream of or within, IMP PMID:27418670; IMP PMID:31464029
- sema3d (sema domain, immunoglobulin domain (Ig), short basic domain, secreted, (semaphorin) 3D): acts upstream of or within, IMP PMID:16860789 | involved in, IBA
- col18a1a (collagen type XVIII alpha 1 chain a): acts upstream of or within, IMP PMID:23349938
- hmgcrb (3-hydroxy-3-methylglutaryl-CoA reductase b): acts upstream of or within, IMP PMID:27488927
- alx3 (ALX homeobox 3): acts upstream of or within, IGI with ZFIN:ZDB-CRISPR-221003-1, ZFIN:ZDB-GENO-221004-4 PMID:35142342
- foxe1 (forkhead box E1): acts upstream of or within, IMP PMID:36994096
- alx1 (ALX homeobox 1): acts upstream of or within, IMP PMID:23059813; IGI with ZFIN:ZDB-CRISPR-221003-1, ZFIN:ZDB-GENO-221004-4 PMID:35142342

Shown not to apply (1):
- pard3ab : acts upstream of or within, IMP PMID:25130183

Further genes annotated to more specific terms (2):
- sema3aa (sema domain, immunoglobulin domain (Ig), short basic domain, secreted, (semaphorin) 3Aa)
- sema3ab (sema domain, immunoglobulin domain (Ig), short basic domain, secreted, (semaphorin) 3Ab)

GO term: neural crest cell migration
The characteristic movement of cells from the dorsal ridge of the neural tube to a variety of locations in a vertebrate embryo.
Identifier: GO:0001755
Parent terms: is a mesenchymal cell migration; part of neural crest cell development
Child terms with annotated genes: neural crest cell migration involved in heart formation (1); neural crest cell migration involved in autonomic nervous system development (2)
